Organism: Homo sapiens
Source: Enrichr library Rare Diseases AutoRIF ARCHS4 Predictions
Set type: genes associated with a disease
Resource: https://amp.pharm.mssm.edu/geneshot/

Genes (200):
EP400, MSL1, AMY2A, STEAP4, BACH1, DICER1, CYP21A2, PROK2, FCGR3B, HECTD4, RBPJL, NOTCH2, TLR4, HNRNPU, MARF1, ARID1A, MYCBP2, DDX60L, UBN1, P2RY13, MAP3K2, NUFIP2, UBR4, TAF1, GAB2,
USP15, MTMR3, CFLAR, AKAP13, KMT2C, FRAT2, ZBTB37, INPP4A, TLR8, HDAC4, CELA3B, CREB5, VNN2, BOD1L1, FPR1, ELF2, RIPOR2, TCF20, SMG1, URB1, RP11-331F4.4, WDR26, CYP17A1, GRAMD1B, RICTOR,
TRIP12, MSL2, SIK3, DOCK8, ROCK1, NIPBL, OGFRL1, DOCK11, CSF2RB, SEC14L1, EVI2B, SLC12A6, PLXNC1, WDFY3, SMG1P1, RALGAPB, USP34, MCL1, BRWD3, CCR3, CEP350, PTAR1, SORL1, ZDHHC18, PTPRC,
ANKRD17, AFF4, TASOR2, ZNF621, TMEM154, CHD1, ERBIN, KMT2A, MGA, MDN1, ICE1, NR2C2, GLT1D1, AHCTF1, ZNF407, NIN, DYNC1H1, VPS13C, SMCHD1, TPR, SYNE2, VPS13D, ATM, EP300, MACF1,
CTRL, CYP11A1, ZNF746, SSH2, SP1, RNF169, RNF149, PRRC2B, SOS2, VPS13B, KAT6A, SYCN, APAF1, NAMPT, PCM1, ADGRE3, MEGF9, NCF2, UBR5, TRANK1, IL17RA, CYB5R4, WNK1, USP24, CXCR1,
SACS, NCOA1, APPL1, LYST, GCA, SLC6A6, RBM33, TNFRSF10C, MED13L, DMXL1, UTRN, ZNF609, CXCR2, VCPIP1, KDM3B, BIRC6, RANBP2, DENND3, MNDA, NSD1, RESF1, SFPQ, NKTR, TLR1, LYN,
SIN3A, FAM13B, TECPR2, NIBAN1, MED13, PLA2G1B, JMJD1C, SPEN, PCNX1, HELZ, IGF2R, MXD1, CBL, DOCK5, HEATR5B, TRRAP, FFAR2, SLK, ZNF592, STAT5B, NF1, ARHGAP26, TET2, ATXN7, RASSF2,
AP000769.1, CR1, HUWE1, TAOK1, PHF21A, HERC1, TRAPPC10, FPR2, OGA, ADAR, ALMS1, MAP3K5, SPTAN1, CREBBP, SPG11, CELA3A, LRRK2, DDX17, MECP2, DENND5A, XPO6, NHSL2, BLTP1, RLIM, TLR6

Gene set: Orofaciodigital syndrome 10
